Organism: Rattus norvegicus
Source: Gene Ontology annotations
Aspect: biological process
Evidence codes: IBA biological aspect of ancestor; IEA electronic annotation; ISO sequence orthology; ISS sequence or structural similarity

Genes annotated directly (7):
- Adrb2 (adrenoceptor beta 2): involved in, ISS; ISO
- Calcoco2 (calcium binding and coiled-coil domain 2): involved in, ISO
- Clec16a (C-type lectin domain containing 16A): acts upstream of or within, ISO
- Fyco1 (FYVE and coiled-coil domain autophagy adaptor 1): involved in, IBA; IEA; ISO
- Irgm (immunity-related GTPase M): involved in, ISO
- Smcr8 (SMCR8-C9orf72 complex subunit): involved in, IEA; ISO
- Tom1 (target of myb1 membrane trafficking protein): involved in, ISO

GO term: positive regulation of autophagosome maturation
Any process that activates or increases the frequency, rate or extent of autophagosome maturation.
Identifier: GO:1901098
Synonyms: activation of autophagosome maturation; positive regulation of autophagic vacuole fusion; positive regulation of autophagosome fusion; up regulation of autophagic vacuole fusion; up regulation of autophagic vacuole maturation; up regulation of autophagosome maturation
Parent terms: is a positive regulation of organelle organization; is a positive regulation of macroautophagy; is a positive regulation of protein-containing complex disassembly; is a regulation of autophagosome maturation
Regulates: positively regulates autophagosome maturation
